PMC7923230 F2
Homo sapiens, Enrichr library PFOCR Pathways 2023

Study: PMC7923230
Set type: genes read from a pathway figure of a published paper
Resource: https://pfocr.wikipathways.org/

Genes (13):
APC, BMP4, DUSP9, ISL1, JUN, LIF, LIFR, NODAL, NOG, REST, SMAD4, SOX2, STAT3
